# mannose-ethanolamine phosphotransferase activity

Organism: Gallus gallus
Source: Gene Ontology annotations
Aspect: molecular function
Evidence codes: IBA biological aspect of ancestor; IEA electronic annotation

Catalysis of the transfer of ethanolamine phosphate to a mannose residue in the GPI lipid precursor.

Genes annotated directly (3):
- PIGO (phosphatidylinositol glycan anchor biosynthesis class O): enables, IEA; IBA
- PIGN (phosphatidylinositol glycan anchor biosynthesis class N): enables, IEA; IBA
- PIGG (phosphatidylinositol glycan anchor biosynthesis class G): enables, IEA; IBA

Identifier: GO:0051377
Synonyms: addition of ethanolamine phosphate to mannose of GPI precursor; EtN-P transferase activity
Parent terms: is a phosphotransferase activity, for other substituted phosphate groups
